microRNA set: GO0006013 mannose metabolic process
Species: Homo sapiens
Database: miEAA, miRWalk GO mature

microRNAs (9):
hsa-miR-30a-5p, hsa-miR-215-5p, hsa-miR-744-5p, hsa-miR-192-5p, hsa-miR-484, hsa-miR-320a-3p, hsa-miR-149-5p, hsa-miR-124-3p, hsa-miR-335-5p
